TAX1BP1 (Homo sapiens): relations recorded in MSigDB transcription factor motif sets

TAX1BP1 has its expression controlled by E4F1; ELK1; GABPA; GABPB2.